Curated Gene Ontology annotations of one organism
Evidence codes: IDA direct assay; IPI physical interaction

regulation of cell migration (biological process, GO:0030334)
- p37 (High affinity transport system protein p37): involved in, IDA PMID:25136068

regulation of protein phosphorylation (biological process, GO:0001932)
- p37: involved in, IDA (has input UniProtKB:P07355) PMID:25136068

host cell cytoplasm (cellular component, GO:0030430)
- p37: located in, IDA PMID:25136068

protein binding (molecular function, GO:0005515)
- p37: enables, IPI with UniProtKB:P07355 PMID:25136068; enables, IPI with UniProtKB:P07355 PMID:26812398

Organism: Mesomycoplasma hyorhinis
